GO term: pyrimidine-containing compound biosynthetic process
Species: Mus musculus
Database: Gene Ontology annotations
Description: The chemical reactions and pathways resulting in the formation of a pyrimidine-containing compound, i.e. any compound that contains pyrimidine or a formal derivative thereof.
Identifier: GO:0072528
Synonyms: pyrimidine and derivative biosynthetic process; pyrimidine-containing compound anabolism; pyrimidine-containing compound biosynthesis; pyrimidine-containing compound formation; pyrimidine-containing compound synthesis
Parent terms: is a biosynthetic process; is a pyrimidine-containing compound metabolic process
Child terms with annotated genes: pyrimidine nucleotide biosynthetic process (35); pyrimidine-containing compound salvage (9); pyrimidine nucleobase biosynthetic process (10); thiamine-containing compound biosynthetic process (5); pyrimidine nucleoside biosynthetic process (6)
Aspect: biological process
Evidence codes: IEA electronic annotation

Genes annotated directly (2):
- Cad (carbamoyl-phosphate synthetase 2, aspartate transcarbamylase, and dihydroorotase): involved in, IEA
- Dhodh (dihydroorotate dehydrogenase): involved in, IEA

Further genes annotated to more specific terms (42):
Ak9, Cda, Cdadc1, Cdk1, Cmpk1, Cmpk2, Cps1, Ctps1, Ctps2, Dck, Dctd, Dtymk, Dut, Fzr1, Mtor, Nme1, Nme2, Nme3, Nme4, Nme5, Nme6, Nme7, Nme9, Rrm1, Rrm2,
Shmt1, Slc19a2, Slc19a3, Slc25a19, Slc4a7, Tbpl1, Thtpa, Tk1, Tpk1, Tyms, Uck1, Uck2, Uckl1, Umps, Upp1, Upp2, Uprt
